pyridoxine deficiency anemia
Drosophila melanogaster, Alliance of Genome Resources disease annotations

A nutritional deficiency disease that is characterized by normocytic anemia associated with deficiency of pyridoxine (vitamin B6), and has material basis in decreased intake, malabsorption, increased clearance or breakdown, and certain medications (eg isoniazid).

Identifier: DOID:8455
Synonyms: pyridoxine deficiency; vitamin B6 deficiencies; vitamin B6 deficiency; vitamin B6 deficiency syndrome
Parent terms: is a anemia; is a Vitamin B Deficiency
Evidence codes: IEA electronic annotation

Associated genes (1):
- Ahcy (Adenosylhomocysteinase): implicated via orthology, IEA based on Ahcy (Rno)
